# lipoxygenase pathway

Organism: Gallus gallus
Source: Gene Ontology annotations
Aspect: biological process
Evidence codes: IBA biological aspect of ancestor; IEA electronic annotation

The chemical reactions and pathways by which an unsaturated fatty acid (such as arachidonic acid or linolenic acid) is converted to other compounds, and in which the first step is hydroperoxide formation catalyzed by lipoxygenase.

Genes annotated directly (4):
- ALOX15B (arachidonate 15-lipoxygenase, type B): involved in, IBA
- ALOX5 (arachidonate 5-lipoxygenase): involved in, IBA
- GPX1 (glutathione peroxidase 1): involved in, IEA
- GPX4 (glutathione peroxidase 4): involved in, IBA; IEA

Identifier: GO:0019372
Parent terms: is a fatty acid metabolic process; is a icosanoid metabolic process
